presynaptic actin cytoskeleton
Gallus gallus, Gene Ontology annotations

The actin cytoskeleton that is part of a presynapse.

Identifier: GO:0099143
Parent terms: is a actin cytoskeleton; is a presynaptic cytoskeleton
Aspect: cellular component
Evidence codes: IEA electronic annotation

Genes annotated directly (1):
- FAM107A (family with sequence similarity 107 member A): is active in, IEA
